# Ceruminoma

Organism: Homo sapiens
Source: Harmonizome dataset DISEASES Text-mining Gene-Disease Association Evidence Scores 2025
Set type: disease
Association: gene-disease associations from automated text-mining of biomedical literature
Measurement: association by text-mining

Genes (17):
- KRT7 (keratin 7)
- PPY (pancreatic polypeptide)
- KRT5 (keratin 5)
- MYBL1 (MYB proto-oncogene like 1)
- SLC2A1 (solute carrier family 2 member 1)
- PIP (prolactin induced protein)
- SYP (synaptophysin)
- GAL (galanin and GMAP prepropeptide)
- ENO2 (enolase 2)
- HIF1A (hypoxia inducible factor 1 subunit alpha)
- HK3 (hexokinase 3)
- KRT20 (keratin 20)
- ACR (acrosin)
- KIT (KIT proto-oncogene, receptor tyrosine kinase)
- MYB (MYB proto-oncogene, transcription factor)
- INPP4A (inositol polyphosphate-4-phosphatase type I A)
- SLC2A6 (solute carrier family 2 member 6)
